# C1b cysteine peptidases (C1BP)

Organism: Drosophila melanogaster
Source: FlyBase gene groups

Members (1):
- CG1440 (uncharacterized protein)

Identifier: FBgg0001531
Parent terms: subgroup of C1 cysteine peptidases (C1P)
